Organism: Homo sapiens
Source: HGNC gene groups

Members (2):
- NRP1
- NRP2

Gene group: Neuropilin family (NRP)
Neuropilins are highly conserved single pass transmembrane proteins specific to vertebrates. They were originally identified as adhesion molecules in the nervous system, but were subsequently rediscovered as the ligand binding subunit of the class 3 semaphorin receptor in neurons and then as blood vessel receptors for the vascular endothelial growth factor VEGF. The two human two neuropilins (NRP1 and NRP2), are paralogs with 44% amino acid identity and identical domain structures. The large extracellular domain contains two complement-binding homology domains and two coagulation factor V/VIII homology domains, that are crucial for ligand binding, and a meprin domain. The meprin domain domain and transmembrane domain promote receptor dimerisation. The intracellular domain contains a motif that binds PDZ-domain containing proteins. As a result of this complex domain structure, neuropilins bind multiple ligands and associate with several different types of co-receptors variably promoting cell adhesion, repulsion or attraction. References: PMID:20026901.
Identifier: HGNC group 3787
